Disease: hypotrichosis 12
Species: Rattus norvegicus
Database: Rat Genome Database disease ontology annotations
Description: A hypotrichosis that has material basis in a autosomal dominant mutation of the RPL21 gene on chromosome 13q12.2.
Identifier: DOID:0110709
Synonyms: hypotrichosis type 12; HYPT12
Parent terms: is a autosomal dominant disease; is a hypotrichosis
Evidence codes: ISO sequence orthology

Genes annotated directly (1):
- Rpl21 (ribosomal protein L21): ISO from ClinVar; ISO from OMIM
